Organism: Homo sapiens
Source: Harmonizome dataset GeneSigDB Published Gene Signatures
Set type: PubMedID
Association: gene-PubMedID associations by PubMedID of publication reporting gene signature
Measurement: association by data aggregation

Genes (11):
- LAMC1 (laminin subunit gamma 1)
- RAC1 (Rac family small GTPase 1)
- CASP3 (caspase 3)
- CTNNB1 (catenin beta 1)
- COL9A3 (collagen type IX alpha 3 chain)
- RECK (reversion inducing cysteine rich protein with kazal motifs)
- KLF2 (KLF transcription factor 2)
- CASP7 (caspase 7)
- ANXA1 (annexin A1)
- NRAS (NRAS proto-oncogene, GTPase)
- MDK (midkine)

Set: 20338664-Table3
Study: PMID:20338664
Link: http://genesigdb.org/genesigdb/signaturedetail.jsp?signatureId=20338664-Table3
